Gene list: PRKAR1B
Species: Homo sapiens
Database: Enrichr library BioPlex 2017
Set type: proteins that physically interact with the named protein or belong to its complex
Resource: http://bioplex.hms.harvard.edu/

Genes (18):
- PRKAR1A (protein kinase cAMP-dependent type I regulatory subunit alpha)
- MRPS15 (mitochondrial ribosomal protein S15)
- PRKAR2B (protein kinase cAMP-dependent type II regulatory subunit beta)
- PRKACG (protein kinase cAMP-activated catalytic subunit gamma)
- PRKACB (protein kinase cAMP-activated catalytic subunit beta)
- GPR161 (G protein-coupled receptor 161)
- VAPA (VAMP associated protein A)
- MLF1 (myeloid leukemia factor 1)
- C6orf141 (chromosome 6 open reading frame 141)
- PRPSAP2 (phosphoribosyl pyrophosphate synthetase associated protein 2)
- NOX5 (NADPH oxidase 5)
- ERMAP (erythroblast membrane associated protein (Scianna blood group))
- ETFB (electron transfer flavoprotein subunit beta)
- RAPGEF5 (Rap guanine nucleotide exchange factor 5)
- SKP2 (S-phase kinase associated protein 2)
- VAPB (VAMP associated protein B and C)
- SFRP4 (secreted frizzled related protein 4)
- NAPG (NSF attachment protein gamma)
